microRNA set: activation of NF-kappaB-inducing kinase activity (GO:0007250)
Species: Mus musculus
Database: miEAA, GO Annotations indirect mature

microRNAs (89):
- mmu-let-7b-5p
- mmu-let-7e-5p
- mmu-miR-10a-5p
- mmu-miR-10b-5p
- mmu-miR-124-3p
- mmu-miR-125a-5p
- mmu-miR-129-1-3p
- mmu-miR-129-2-3p
- mmu-miR-129-5p
- mmu-miR-1306-5p
- mmu-miR-136-5p
- mmu-miR-142a-3p
- mmu-miR-143-3p
- mmu-miR-144-3p
- mmu-miR-146a-3p
- mmu-miR-146a-5p
- mmu-miR-149-5p
- mmu-miR-15a-5p
- mmu-miR-181a-5p
- mmu-miR-182-5p
- mmu-miR-1896
- mmu-miR-1903
- mmu-miR-1b-5p
- mmu-miR-203-3p
- mmu-miR-216a-5p
- mmu-miR-216b-5p
- mmu-miR-223-3p
- mmu-miR-24-3p
- mmu-miR-27a-3p
- mmu-miR-297a-5p
- mmu-miR-297b-5p
- mmu-miR-297c-5p
- mmu-miR-3064-5p
- mmu-miR-3068-5p
- mmu-miR-3077-3p
- mmu-miR-3082-5p
- mmu-miR-3085-3p
- mmu-miR-3089-5p
- mmu-miR-3097-3p
- mmu-miR-3097-5p
- mmu-miR-3106-5p
- mmu-miR-326-3p
- mmu-miR-329-3p
- mmu-miR-330-5p
- mmu-miR-339-5p
- mmu-miR-340-5p
- mmu-miR-342-3p
- mmu-miR-3473d
- mmu-miR-3475-3p
- mmu-miR-34b-5p
- mmu-miR-362-3p
- mmu-miR-425-5p
- mmu-miR-431-5p
- mmu-miR-433-3p
- mmu-miR-450b-5p
- mmu-miR-465a-5p
- mmu-miR-465b-5p
- mmu-miR-465c-5p
- mmu-miR-466b-3p
- mmu-miR-466c-3p
- mmu-miR-466d-5p
- mmu-miR-466f
- mmu-miR-466f-3p
- mmu-miR-466f-5p
- mmu-miR-466g
- mmu-miR-466h-5p
- mmu-miR-466i-3p
- mmu-miR-466i-5p
- mmu-miR-466j
- mmu-miR-466k
- mmu-miR-466l-5p
- mmu-miR-466m-3p
- mmu-miR-466m-5p
- mmu-miR-466n-5p
- mmu-miR-466o-3p
- mmu-miR-466p-3p
- mmu-miR-509-5p
- mmu-miR-5114
- mmu-miR-5133
- mmu-miR-544-5p
- mmu-miR-546
- mmu-miR-669e-5p
- mmu-miR-669m-5p
- mmu-miR-674-5p
- mmu-miR-706
- mmu-miR-712-5p
- mmu-miR-717
- mmu-miR-7b-5p
- mmu-miR-877-5p
